Organism: Homo sapiens
Source: GTRD 20.06
Method: at least one ChIP-seq meta-cluster of the factor in the promoter, -1000 to +100 bp from the transcription start site

Bound genes (368):
NUDT5, MT-TC, POLG, PDE6D, HUS1, SNAP47, RNVU1-6, TRIP4, ASPHD2, USP30, H1-1, AL353708.3, KNSTRN, MT-TN, ANKMY2, SHARPIN, ENSG00000234922, NDUFS3, H4C8, MTND1P15, LINC02739, LOC124904795, HSPA1L, ZNF276, WDR24,
JMJD4, AGBL5, SNRPD1, PDCD2L, STX16, MRPS24, SSBP1, SYF2, PCID2, AL031665.2, ISY1, ENSG00000246250, NDUFC2-KCTD14, ADAT2, NFX1, CLTC, H2AC6, RPS24, KBTBD4, CDC123, BMS1, HIST1H3B, ZNF12, TIGD1, MROH8,
MRPL58, ENKUR, MFN2, RPN2, GRPEL2, H2BC12, H1-2, ENSG00000233639, GSTCD, H2AC14, POR, ENSG00000119812, LAS1L, OSGEPL1-AS1, FBXO31, SECISBP2, DNTTIP2, GTF3C5, ENSG00000279711, NOL8, MRPL16, ANKRD26, CASC11, TAF8, C3orf38,
RABGGTA, SLC39A13, MRPL13, LTN1, ZNHIT3, TGIF1, DNAJA3, H2AC12, COX19, H2BC11, CORO7, FBXW5, FUS, ZNF140, SREK1IP1, INTS13, SLC8A1, SPRTN, SNRPB2, ALG3, C1GALT1, SBF1, C10orf88, ZMYM4, C8G,
AC091271.1, CCDC57, NME1-NME2, ZNF195, H2AC4, ALKBH3, STX16-NPEPL1, RANBP1, WDR31, PCDH15, EMG1-1, AP005137.2, JRK, SUFU, ACE, SEPTIN7-DT, METTL15, TSLIG3B, MRPS23, COX16, AL034428.1, RAB18, MRPS18C, CLIP1, LIMA1,
ENSG00000272205, TMEM79, JPX, ENSG00000230021, NDUFC2, CFAP221, ATP8A1, SAYSD1, STAT1, MT-TA, C17orf75, FRG1FP, VPS51, RFC2, RNFT1-DT, H4C3, SMG5, TOP3B, IQCH, MTERF4, CAAP1, MRPS31P5, RPS7, HEMK2, ILF2,
MT-TY, ZNF579, TMEM101, AL162171.1, AC073842.2, LSM5, CCDC12, TEFM, UIMC1, PIK3R3, ATP6V1H, AAGAB, EID2B, AP5Z1, BMS1P4, PSMD3, GGPS1, ENSG00000260729, MTCO3P12, MRPS15, TRMT2A, H3C1, ADAMTS7P4, ADAP2, HPS4,
AL360012.1, BMS1P4-AGAP5, FAM227A, CDC16, ANKHD1, HEXA, CCAR2, COA6-AS1, ISY1-RAB43, THNSL1, TMEM242, RNF31, PDRG1, RNA5SP283, EXOSC3, DDX55, NME1, SMG8, MKRN3, NUCLEOLIN, SOS1, ENSG00000260519, MIR142HG, AC239800.2, MRPL44,
RBAK, CHTOP, CWC27, PSTK, ENSG00000255508, DNAJC25-GNG10, CENPP, H1-4, CGGBP1, ENSG00000271853, COMMD2, H2BC4, SUPT7L, RCC1, HEXA-AS1, ENSG00000280426, ECE2, VPS25, EMG1, ENSG00000271040, DPM3, ZFAS1, BBX, CPOX, TLN2,
ETV2, ANKRD13A, FABP6, FBXO33, ENSG00000274760, HSPA1A, TUT1, TMEM41A, SCAF11, RAB23, CYB561D2, ZNFX1, MIR3143, TMEM167B, FRAT1, GLUD1P3, OSGEPL1, SEC22B, MRPL40, FAM222B, DNAAF3, EXD3, MAF1, COPS7B, RNU11,
DAGLB, PCLAF, ENPP3, H2BC14, INTS12, KLHL27, SNX12, NR1H2, ENSG00000274430, BZW2, EDF1, TPGS1, ADPRHL1, PSME2, ENSG00000258957, RNU6-411P, POU2F1, NPRL2, CBY1, AC098828.2, SNORD118, CCDC7, ZSCAN12, SLC4A1AP, MAP1LC3B,
NOLC1, PLXDC1, POLG-DT, EXD2, COA6, ARSK, CHCHD2, ENSG00000263963, HSPE1, DSTYK, MYH9, FBXO28, AFF4-DT, PEX3, NSFL1C, MAN2C1, SKIC3, MTND5P11, IQGAP1, FRA10AC1, DNAJC25, ENSG00000188280, ZBTB17, ENSG00000233396, MED23,
ENSG00000230658, HSPE1-MOB4, SNORD43, CLCN7, NT5C3A, DUX4L18, PTPN21, SNHG3, ENSG00000276784, DDX11L17, HIRA, CCND3, FRG1HP, H4C2, VPS9D1, RFX2, SEPTIN7, SELENOW, ENSG00000188002, RPL37, DMAP1, USP42, PHB2, ARID4B, KANSL3,
HELQ, RBAK-RBAKDN, WEE2-AS1, RPL3, CUL4A, LRRC27, TARS2, PSMF1, MRPL30, PTRH1, EXOC8, SCAF4, MTBP, FGFR1OP2, STK32C, AFF4, NORAD, PSCA, PTMS, SF3A3, MITD1, HMGXB4, RNFT1, MRPL39, ALG10B,
EIF4E2, TTC16, AGBL5-AS1, Y_RNA, PKIG, H2BC21, TIPIN, GTF3C3, NOXA1, HSPD1, SNX16, KLHL7, BOLA1, AP3S2, HIST1H3C, H2AC20, TOR1AIP1, SNORD12C

Factor: CASP8AP2 (caspase 8 associated protein 2)
